HOXB2 (homeobox B2)
Homo sapiens, ChEA3 tissue library, colon

Content: genes co-expressed with the factor in samples of this tissue

Co-expressed genes (300):
TCEAL3, GABARAPL1, EFS, ILK, PLEKHO1, PDLIM4, MRGPRF, ZFTA, PODN, DLG4, MLLT11, ZNF536, BOC, GPR162, PRAF2, FOXL1, CBR3, FOXF1, TMEM200C, IDS, PRICKLE1, PRICKLE2, FEZ1, PRDM8, SIX5,
PAMR1, VASN, IRAG1, ZCCHC18, SYNGR1, IGFBP7, CD248, FIBIN, CSPG4, GLIS2, FZD2, DENND2B, VAT1L, EMP3, OGFRL1, SERPINH1, XKR7, MRC2, COPZ2, PAIP2, GFOD3P, OR7E47P, COL6A1, LBH, LMOD1,
VXN, TFE3, TMEM178A, FGF10, RP11-108M9.5, AC027612.6, GFRA1, MOXD1, JAKMIP3, LHFPL6, ST3GAL3, KIZ, RP11-104G3.2, SCN3A, MYADM, NKX2-3, JAZF1, SHISAL1, LOXL1, PCDH18, SALL1, GPR176, MDGA1, NSG1, FRY,
CADM3, CAVIN3, TMEM256-PLSCR3, LAMA2, WNT5B, TRGV3, RP11-100G15.10, ST7, PLPP4, GPSM1, RGS8, TRPC4, PDLIM7, FAM27E3, GRIP2, EFEMP2, PHLDA3, RP11-834C11.7, TRGV2, MXRA8, ZNF512, ACKR3, APBB1, FLG, ANXA6,
RUSC2, FHL3, P3H3, ARMH4, ORAI3, LOXL2, MYL9, RTL3, MSC, ECM1, THBS3, WHR1, DNAJB5, REEP2, CLIP3, CDKN1C, BAALC, FSTL3, RHOBTB2, NACAD, NCAM1, GLT8D2, MBLAC1, RP11-822E23.6, CHSY3,
PELO, SMIM10L2B, CDC42EP3, HLX, SHISA4, TSPAN4, ADAMTS19, UBE2Q2, LYPD1, IFFO1, TBX2, FIGNL2, TGFB1I1, MTURN, FXYD6, RP11-111F5.5, CHRM2, LCE2A, RAB34, RIOX1, SMIM10L2A, IKBIP, ZBTB4, TPM2, MBL1P,
NTF3, H2BW2, LGALS1, MISFA, LL0XNC01-240C2.1, CAP2, HSD17B6, SVIL2P, TP53TG3D, FBLN5, FGFR1, BMERB1, SPNS1, FGF7P2, MAGED4, LOXL3, ZNF174, LCE2C, FAM228A, GPR146, HS3ST3A1, COL16A1, TRBV27, RP11-98F19.1, FSTL5,
CAND2, LARP6, CHN1, IDSP1, RAB3A, PCBP4, POMT1, MEIS3, CSDC2, BCRP1, SKOR1, RP11-795F19.5, KRT73, AC213203.1, VIPR2, RP11-505K9.4, PLPP7, ERLEC1P1, C3orf80, COL8A2, ADAMTS5, SPART, RP11-495P10.10, MAGED2, RP11-145E5.5,
PTGER1, PDGFRB, DZIP1L, GLYATL1P2, LA16C-306E5.2, OLFML1, SPON2, JAM3, COL1A1, TRPV2, TBC1D26, RP11-763B22.3, RP13-512J5.1, ZNF428, RAI2, HCG27, PRKG1, RTL1, TPBGL, GS1-259H13.13, AC092835.2, XXBAC-BPG32J3.20, CLVS2, GNG2, NBDY,
RPSAP41, NINJ2, ATE1OSP, CD99P1, RP11-403P17.5, MYL6B, LCE2B, KCTD11, MCRIP1, LZTS2, FBXL22, RP11-574K11.31, DLGAP4, ADAMTSL4, RP11-307N16.6, CSPG4P5, FBXL13, MEIS1, PLAT, RP11-58C22.1, FKBP10, RP11-351O2.2, RP11-404P21.9, DTNB, HSPA12A,
DTX3, SLC7A3, SYDE1, RNASE2, RTL8C, FSTL1, TSPAN2, SGCE, SERGEF, RP11-69H7.2, SERHL2, RNF126P1, RP13-33H18.1, ANKRD20A18P, CSPG4P11, SRA1, APBA2, CNIH2, RIPOR3, SPOCD1, BMS1P7, OR5AH1P, SLC39A13, ZNF883, KCNK4,
ZSWIM9, NEXN, UBE2Q2P11, COQ10A, AC090958.5, HAND2, ZEB1, AC010646.3, RP11-266K4.1, ANTXRLP1, BTNL10P, HSPB7, LGALS9DP, CTD-2574D22.6, SERTM2, ZFP92, AL450992.6, NUPR2, COCH, TRIM26BP, AC073135.8, CICP6, AC005779.2, HOXA4, MGARP
